# 293t

Organism: Homo sapiens
Source: Harmonizome dataset Phosphosite Textmining Biological Term Annotations
Set type: biological term
Association: protein-biological term associations by occurrence of biological term in abstracts of publications describing phosphosite on protein
Measurement: association by text-mining

Genes (78):
- DOK1 (docking protein 1)
- RRAS (RAS related)
- BCR (BCR activator of RhoGEF and GTPase)
- CCNE1 (cyclin E1)
- ZAP70 (zeta chain of T cell receptor associated protein kinase 70)
- FANCA (FA complementation group A)
- H3C1 (H3 clustered histone 1)
- FES (FES proto-oncogene, tyrosine kinase)
- BAD (BCL2 associated agonist of cell death)
- GRIA4 (glutamate ionotropic receptor AMPA type subunit 4)
- KSR1 (kinase suppressor of ras 1)
- GABRB3 (gamma-aminobutyric acid type A receptor subunit beta3)
- PTK2 (protein tyrosine kinase 2)
- MAP3K8 (mitogen-activated protein kinase kinase kinase 8)
- STAP2 (signal transducing adaptor family member 2)
- PRKG1 (protein kinase cGMP-dependent 1)
- BTK (Bruton tyrosine kinase)
- RUNX1 (RUNX family transcription factor 1)
- MAPK1 (mitogen-activated protein kinase 1)
- IFNAR1 (interferon alpha and beta receptor subunit 1)
- SHC1 (SHC adaptor protein 1)
- PDCD5 (programmed cell death 5)
- RXRA (retinoid X receptor alpha)
- RGS16 (regulator of G protein signaling 16)
- DAB1 (DAB adaptor protein 1)
- LEPR (leptin receptor)
- PXN (paxillin)
- RPS6KA3 (ribosomal protein S6 kinase A3)
- HCK (HCK proto-oncogene, Src family tyrosine kinase)
- STIM1 (stromal interaction molecule 1)
- MAPK14 (mitogen-activated protein kinase 14)
- TLR5 (toll like receptor 5)
- MAP2K4 (mitogen-activated protein kinase kinase 4)
- RGS5 (regulator of G protein signaling 5)
- DCK (deoxycytidine kinase)
- EPHA3 (EPH receptor A3)
- JAK2 (Janus kinase 2)
- DOK2 (docking protein 2)
- GABRB1 (gamma-aminobutyric acid type A receptor subunit beta1)
- TIRAP (TIR domain containing adaptor protein)
- MAP2K2 (mitogen-activated protein kinase kinase 2)
- STK3 (serine/threonine kinase 3)
- AKT1 (AKT serine/threonine kinase 1)
- HTT (huntingtin)
- TRPC6 (transient receptor potential cation channel subfamily C member 6)
- RPS6KA5 (ribosomal protein S6 kinase A5)
- CRK (CRK proto-oncogene, adaptor protein)
- STAT1 (signal transducer and activator of transcription 1)
- CAV2 (caveolin 2)
- SSBP3 (single stranded DNA binding protein 3)
- IL6ST (interleukin 6 cytokine family signal transducer)
- RPS6KA1 (ribosomal protein S6 kinase A1)
- MCM3 (minichromosome maintenance complex component 3)
- PRKCZ (protein kinase C zeta)
- STAT5A (signal transducer and activator of transcription 5A)
- LCK (LCK proto-oncogene, Src family tyrosine kinase)
- CNP (2',3'-cyclic nucleotide 3' phosphodiesterase)
- GSK3B (glycogen synthase kinase 3 beta)
- SRC (SRC proto-oncogene, non-receptor tyrosine kinase)
- TP53 (tumor protein p53)
- MAPK3 (mitogen-activated protein kinase 3)
- GSK3A (glycogen synthase kinase 3 alpha)
- SMYD2 (SET and MYND domain containing 2)
- STARD10 (StAR related lipid transfer domain containing 10)
- STAT3 (signal transducer and activator of transcription 3)
- CBL (Cbl proto-oncogene)
- VAV1 (vav guanine nucleotide exchange factor 1)
- PRPH (peripherin)
- SMYD3 (SET and MYND domain containing 3)
- APP (amyloid beta precursor protein)
- PILRA (paired immunoglobin like type 2 receptor alpha)
- PAK2 (p21 (RAC1) activated kinase 2)
- MKNK1 (MAPK interacting serine/threonine kinase 1)
- SLC6A3 (solute carrier family 6 member 3)
- MAP2K1 (mitogen-activated protein kinase kinase 1)
- PFKFB2 (6-phosphofructo-2-kinase/fructose-2,6-biphosphatase 2)
- FGFR3 (fibroblast growth factor receptor 3)
- TRPV1 (transient receptor potential cation channel subfamily V member 1)
